# foramen magnum stenosis

Organism: Mus musculus
Source: Mouse Genome Informatics, Mammalian Phenotype annotations of single-gene genotypes

abnormal narrowing or constriction of the large orifice in the occipital bone through which the spinal cord passes to the cranial cavity and becomes continuous with the medulla oblongata

Genes whose perturbation gives this phenotype (3):
- Pth1r (parathyroid hormone 1 receptor): Pth1r<tm1Hmk>/Pth1r<tm1Hmk> PMID:8662561
- Ank (progressive ankylosis): Ank<tm1.1Kng>/Ank<tm1.1Kng> PMID:17186460
- Fgfr3 (fibroblast growth factor receptor 3): Fgfr3<tm1Llm>/Fgfr3<+> PMID:23200862

Identifier: MP:0030094
Synonyms: constricted foramen magnum; great foramen stenosis; narrow foramen magnum; narrowed foramen magnum
Parent terms: is a abnormal foramen magnum morphology
